interdigital region between forelimb digits 1 and 2
Mus musculus, Alliance of Genome Resources curated wild-type expression

Identifier: EMAPA:17445
Parent terms: is a forelimb interdigital region
Child terms with annotated genes: interdigital region between forelimb digits 1 and 2 mesenchyme (5)
Aspect: anatomical structure

Genes expressed here (13):
- Unc13c (unc-13 homolog C): (TS23, RNA in situ) PMID:21267068
- Pam (peptidylglycine alpha-amidating monooxygenase): (TS23, RNA in situ) PMID:21267068
- Itih5 (inter-alpha-trypsin inhibitor, heavy chain 5): (TS23, RNA in situ) PMID:21267068
- Trem2 (triggering receptor expressed on myeloid cells 2): (TS23, RNA in situ) PMID:21267068
- Igfbp4 (insulin-like growth factor binding protein 4): (TS20, RNA in situ) PMID:15733672
- Angpt2 (angiopoietin 2): (TS23, RNA in situ) PMID:21267068
- Fstl1 (follistatin-like 1): (TS21, RNA in situ) PMID:15733672
- Dll1 (delta like canonical Notch ligand 1): (TS23, RNA in situ) PMID:21267068
- Dach1 (dachshund family transcription factor 1): (TS20, RNA in situ) PMID:9915577
- Plpp3 (phospholipid phosphatase 3): (TS23, RNA in situ) PMID:21267068
- Tshz1 (teashirt zinc finger family member 1): (TS23, RNA in situ) PMID:21267068
- Lpl (lipoprotein lipase): (TS23, RNA in situ) PMID:21267068
- Klhl5 (kelch-like 5): (TS23, RNA in situ) PMID:21267068

Further genes annotated to more specific terms (5):
Tbx3, Wrnip1, Tbx5, Galnt9, Lrrtm1
